GO term: SA node cell to atrial cardiac muscle cell signaling
Species: Rattus norvegicus
Database: Gene Ontology annotations
Description: Any process that mediates the transfer of information from an SA node cardiomyocyte to an atrial cardiomyocyte.
Identifier: GO:0086018
Synonyms: SA node cardiac muscle cell to atrial cardiac muscle cell signalling; SA node cardiomyocyte to atrial cardiomyocyte signalling; SAN cardiomyocyte to atrial cardiomyocyte signalling; sinoatrial node cardiomyocyte to atrial cardiomyocyte signalling
Parent terms: is a SA node cell to atrial cardiac muscle cell communication
Child terms with annotated genes: SA node cell action potential (8)
Aspect: biological process
Evidence codes: ISS sequence or structural similarity

Genes annotated directly (1):
- Cacna1g (calcium voltage-gated channel subunit alpha1 G): involved in, ISS

Further genes annotated to more specific terms (7):
- Gja5 (gap junction protein, alpha 5)
- Cacna1d (calcium voltage-gated channel subunit alpha1 D)
- Ank2 (ankyrin 2)
- Scn3b (sodium voltage-gated channel beta subunit 3)
- Scn5a (sodium voltage-gated channel alpha subunit 5)
- Kcna5 (potassium voltage-gated channel subfamily A member 5)
- Hcn4 (hyperpolarization activated cyclic nucleotide-gated potassium channel 4)
